# GO0048009 insulin like growth factor receptor signaling pathway

Organism: Rattus norvegicus
Source: miEAA, miRWalk GO mature

microRNAs (6):
rno-miR-133b-3p, rno-miR-144-3p, rno-miR-378a-3p, rno-miR-1-3p, rno-miR-320-3p, rno-miR-206-3p
